Set: protein farnesylation
Species: Danio rerio
Database: FishEnrichr library Phenotype GeneRIF Predicted zscore
Set type: genes predicted for the term from their co-expression with genes already linked to it

Genes (94):
ajuba, akap12b, amotl2a, apela, aqp3a, ar, cav1, cavin1b, cd2ap, cdc6, cdh1, cdt1, cemip2, cfl1l, cldnb, creb3l2, ctcf, ctnna1, cxadr, cxcr4a, ddx39ab, dlx3b, dtl, dvl2, elavl1a,
enpp2, esco2, etv4, eve1, exoc5, ezh2, fbl, fdx1, fgfr1a, foxq1a, fzd7b, grhl1, grhl3, gspt1l, has2, id1, ism1, itga6b, itgav, itgb3a, jupa, krt8, loxa, lum, mapk14a,
mych, myh9a, ncaph, ntn5, osr1, pak4, pappa2, pard6gb, plxnb2a.1, pnn, pou5f3, rab8a, rac1a, ror2, runx2b, sall4, slc26a2, slc43a1a, smarca4a, snai1a, snu13b, sox11b, spint1a, st14a, tbx16,
tbxta, tdgf1, tfap2c, tjp3, tmprss4a, tnpo2a, tp63, twist3, uhrf1, vangl2, vgll4l, vox, vrtn, wdr43, wls, wnt11, wnt5b, yap1, ybx1
